# hereditary sensory and autonomic neuropathy type 2B

Organism: Rattus norvegicus
Source: Rat Genome Database disease ontology annotations
Evidence codes: ISO sequence orthology

A hereditary sensory and autonomic neuropathy type 2 characterized by early childhood onset of distal sensory impairment that has material basis in homozygous mutation in the RETREG1 gene on chromosome 5p15.

Genes annotated directly (1):
- Retreg1 (reticulophagy regulator 1): ISO from OMIM; ISO from ClinVar PMID:17576681

Identifier: DOID:0070150
Synonyms: hereditary sensory and autonomic neuropathy, type IIB; HSAN2B; RETREG1-RELATED CONDITION
Parent terms: is a hereditary sensory and autonomic neuropathy type 2
